MELTF (Homo sapiens): relations recorded in curated interaction databases

MELTF interacts with ATP1A3 (BioGRID) [PMID 33961781]; CBLN4 (BioGRID) [PMID 33961781]; CDC45 (BioGRID) [PMID 33961781]; CFTR (IntAct) [PMID 29924966, 35156780]; CYSRT1 (IntAct/BioGRID) [PMID 32296183]; DERL1 (HPRD) [PMID 16449195]; DERL2 (HPRD) [PMID 16449192]; DERL3 (HPRD) [PMID 16449191]; DUSP14 (BioGRID) [PMID 33961781]; EDN3 (BioGRID) [PMID 33961781]; ELSPBP1 (BioGRID) [PMID 33961781]; EMC1 (BioGRID) [PMID 27342126]; FGFR1 (BioGRID) [PMID 33961781]; GGH (BioGRID) [PMID 33961781]; GPIHBP1 (BioGRID) [PMID 33961781]; H2AC20 (BioGRID) [PMID 33961781]; HNRNPH1 (BioGRID) [PMID 26760575]; HPGDS (IntAct/BioGRID) [PMID 25416956, 31515488]; HSPA5 (BioGRID) [PMID 33961781]; ICOS (IntAct/BioGRID) [PMID 28514442]; INTS5 (BioGRID) [PMID 33961781]; IQSEC1 (BioGRID) [PMID 33961781]; IRAK1 (BioGRID) [PMID 33961781]; KIF14 (BioGRID) [PMID 31586073]; KLK15 (BioGRID) [PMID 33961781].
MELTF interacts with KRTAP1-1 (IntAct/BioGRID) [PMID 32296183]; KRTAP10-8 (IntAct/BioGRID) [PMID 32296183]; LILRA5 (BioGRID) [PMID 33961781]; LIPG (BioGRID) [PMID 33961781]; LOXL2 (BioGRID) [PMID 33961781]; LY86 (BioGRID) [PMID 33961781]; LYPD4 (BioGRID) [PMID 33961781]; MADD (BioGRID) [PMID 33961781]; MESD (IntAct/BioGRID) [PMID 32296183]; MMGT1 (BioGRID) [PMID 27342126]; NBPF19 (BioGRID) [PMID 32296183]; NFE2L2 (IntAct) [PMID 34591642]; NOTCH2NLA (IntAct/BioGRID) [PMID 25416956, 31515488, 32296183]; NOTCH2NLC (IntAct) [PMID 32296183]; NUPR1 (BioGRID) [PMID 32780723]; NXPH3 (BioGRID) [PMID 33961781]; PAEP (BioGRID) [PMID 33961781]; PDIA3 (IntAct/BioGRID) [PMID 17170699]; PIK3CA (IntAct) [PMID 34591642]; PIK3R4 (BioGRID) [PMID 33961781]; POLD3 (BioGRID) [PMID 33961781]; PRG2 (BioGRID) [PMID 33961781]; PRNP (BioGRID) [PMID 36543142]; RBCK1 (IntAct/BioGRID) [PMID 30561431]; SDF2L1 (BioGRID) [PMID 33961781].
MELTF interacts with SFXN2 (BioGRID) [PMID 33961781]; SIRPD (BioGRID) [PMID 33961781]; SLC25A13 (BioGRID) [PMID 33961781]; SLC25A15 (BioGRID) [PMID 33961781]; SMG8 (BioGRID) [PMID 33961781]; TAFAZZIN (BioGRID) [PMID 26186194, 33961781]; TGOLN2 (BioGRID) [PMID 35696571]; TRGV3 (BioGRID) [PMID 33961781]; TRMT2A (BioGRID) [PMID 33961781]; TSEN15 (BioGRID) [PMID 33961781]; TSEN2 (BioGRID) [PMID 33961781]; TUBA4A (BioGRID) [PMID 33961781]; TUBB8 (BioGRID) [PMID 33961781]; WDR25 (BioGRID) [PMID 33961781]; ZNF146 (BioGRID) [PMID 33961781]; ZNF195 (BioGRID) [PMID 33961781]; ZNG1C (BioGRID) [PMID 33961781]; ZYG11B (BioGRID) [PMID 33961781].